Organism: Caenorhabditis elegans
Source: WormEnrichr library GO Biological Process GeneRIF
Set type: genes linked to the term through PubMed papers that mention both

Genes (16):
ced-3 ced-9 ceh-30 ceh-34 clh-1 dapk-1 efl-3 egl-1 eya-1 lin-39 pinn-1 rho-1 sptf-3 sydn-1 tsp-17 unc-37

Gene set: regulation of neuron death (GO:1901214)
